Organism: Dictyostelium discoideum
Source: Gene Ontology annotations
Aspect: molecular function
Evidence codes: IBA biological aspect of ancestor; IEA electronic annotation; ISS sequence or structural similarity

Genes annotated directly (2):
- ddcA: enables, IEA; ISS; IBA
- ddcB: enables, ISS; IBA

GO term: diaminopimelate decarboxylase activity
Catalysis of the reaction: meso-2,6-diaminopimelate + H+ = L-lysine + CO2.
Identifier: GO:0008836
Parent terms: is a carboxy-lyase activity
